Organism: Sus scrofa
Source: Gene Ontology annotations
Aspect: molecular function
Evidence codes: IBA biological aspect of ancestor; IEA electronic annotation

Genes annotated directly (4):
- MAP4K5: enables, IEA; IBA
- MAP4K1: enables, IEA; IBA
- MAP4K3: enables, IEA
- MAP4K2: enables, IEA; IBA

GO term: MAP kinase kinase kinase kinase activity
Catalysis of the phosphorylation of serine and threonine residues in a mitogen-activated protein kinase kinase kinase (MAPKKK), resulting in activation of MAPKKK. MAPKKK signaling pathways relay, amplify and integrate signals from the plasma membrane to the nucleus in response to a diverse range of extracellular stimuli.
Identifier: GO:0008349
Synonyms: MAP4K activity; MAPKKKK
Parent terms: is a protein serine/threonine kinase activity
